neurodevelopmental disorder with early-onset seizures, facial dysmorphism, and behavioral abnormalities
Rattus norvegicus, Rat Genome Database disease ontology annotations

An autosomal dominant intellectual developmental disorder characterized by mildly to severely impaired intellectual development, febrile seizures or epilepsy, facial dysmorphism, and behavioral abnormalities that has material basis in heterozygous mutation in the KLHL20 gene on chromosome 1q25.

Identifier: DOID:0070713
Synonyms: NEDSZFB
Parent terms: is a autosomal dominant intellectual developmental disorder
Evidence codes: ISO sequence orthology

Genes annotated directly (1):
- Klhl20 (kelch-like family member 20): ISO from OMIM; ISO from ClinVar PMID:25741868
